Organism: Arabidopsis thaliana
Source: Gene Ontology annotations
Aspect: biological process
Evidence codes: IEA electronic annotation

Genes annotated directly (1):
- AT2G32040 (Major facilitator superfamily protein): involved in, IEA

GO term: 5-formyltetrahydrofolate transport
The directed movement of 5-formyltetrahydrofolate, the formylated derivative of tetrahydrofolate, into, out of, within, or between cells, by means of some agent such as a transporter or pore.
Identifier: GO:0015885
Parent terms: is a dicarboxylic acid transport; is a modified amino acid transport
